Organism: Rattus norvegicus
Source: Gene Ontology annotations
Aspect: molecular function
Evidence codes: IBA biological aspect of ancestor; IDA direct assay; IEA electronic annotation; IMP mutant phenotype; ISO sequence orthology

Genes annotated directly (2):
- Aspg: enables, IDA PMID:9575212; IMP PMID:9575212; IEA; IBA
- Asrgl1: enables, IDA PMID:12753071; IEA; IBA; ISO

GO term: asparaginase activity
Catalysis of the reaction: L-asparagine + H2O = L-aspartate + NH4+.
Identifier: GO:0004067
Parent terms: is a amidase activity
